Set: PMC7794175 F1
Species: Homo sapiens
Database: Enrichr library PFOCR Pathways 2023
Study: PMC7794175
Set type: genes read from a pathway figure of a published paper
Resource: https://pfocr.wikipathways.org/

Genes (17):
- AR (androgen receptor)
- CCND1 (cyclin D1)
- CCND2 (cyclin D2)
- CCND3 (cyclin D3)
- CCNE1 (cyclin E1)
- CDK2 (cyclin dependent kinase 2)
- CDK4 (cyclin dependent kinase 4)
- CDK6 (cyclin dependent kinase 6)
- CDKN1A (cyclin dependent kinase inhibitor 1A)
- CDKN1B (cyclin dependent kinase inhibitor 1B)
- CDKN2A (cyclin dependent kinase inhibitor 2A)
- CDKN2B (cyclin dependent kinase inhibitor 2B)
- CDKN2C (cyclin dependent kinase inhibitor 2C)
- ESR1 (estrogen receptor 1)
- RB1 (RB transcriptional corepressor 1)
- SMAD3 (SMAD family member 3)
- SMARCB1 (SWI/SNF related BAF chromatin remodeling complex subunit B1)
